Organism: Mus musculus
Source: Enrichr library TargetScan microRNA 2017
Set type: predicted targets of a microRNA
Resource: http://www.targetscan.org/

Genes (1679):
6430548M08Rik, Aagab, Aak1, Abca12, Abhd12b, Abhd2, Abi2, Abi3, Abl2, Ablim2, Acaca, Acap3, Acbd3, Acsl4, Actr1b, Actr2, Acvr2b, Adam22, Adam23, Adamts17, Adamts2, Adamtsl1, Adap2, Adarb2, Adcy1,
Adcy5, Adcyap1r1, Adgrd1, Adgrf2, Adgrf4, Adgrg1, Adgrg5, Adipoq, Adipor2, Adprh, Adprhl1, Adra1d, Adra2b, Agap2, Agap3, Ago1, Ago4, Agpat3, Agpat5, Agps, Ahcyl1, Aida, Ak3, Ak4, Akap6,
Alg10, Alg9, Alkbh1, Als2, Alx4, Ambn, Amd1, Ammecr1l, Amot, Amotl1, Ampd2, Angptl7, Ank2, Ank3, Ankhd1, Ankra2, Ankrd13b, Ankrd28, Ankrd34b, Ankrd50, Ankrd52, Ankrd6, Anks6, Ano1, Ano2,
Anp32e, Aox1, Ap2a2, Ap2b1, Ap5z1, Apaf1, Apbb2, Hap1, Apmap, Apold1, Appl1, Aqp1, Aqp4, Arfgap2, Arhgap1, Arhgap24, Arhgap31, Arhgap36, Arhgap44, Arhgef12, Arhgef18, Arhgef4, Arhgef40, Arhgef7, Arid5b,
Arl4a, Arl4c, Armcx3, Arnt2, Arrb1, Asb6, Asb9, Ascc1, Ascc3, Asgr1, Bnc1, Asph, Astn1, Atad2, Atad2b, Atf1, Atg12, Atg14, Atg16l1, Atg4a, Atg4b, Atmin, Atp2a2, Atp5mc3, Atp6v1a,
Atp7a, Atp9a, Atpaf1, Atxn1l, Atxn3, Atxn7l3b, Aup1, Aven, B3galnt2, B3galt5, B3gat1, Baalc, Bach1, Bag5, Bbs1, Bbs4, Bcas1, Bcat1, BCL2L2-PABPN1, Bcl6b, Bcl7a, Bcor, Bcr, Bean1, Bend3,
Bend4, Best1, Bhlhe40, Bhlhe41, Bid, Bin1, Blcap, Bloc1s2, Bmf, Bmp2k, Bmp8a, Bmp8b, Bmpr2, Bpifc, Brap, Brca1, Brpf1, Brwd1, Btbd10, Btbd2, Btg2, C10ORF105, C11ORF84, C11ORF95, C15ORF52,
C16ORF52, C16ORF72, C16ORF92, C1ORF122, C1ORF123, C1ORF27, C1ORF50, C1qc, C1qtnf1, C1qtnf7, C1QTNF8, C2ORF68, C2ORF70, C2ORF71, C2ORF80, C5ORF47, C5ORF49, C5ORF63, C6ORF141, C6ORF62, C7ORF26, C7ORF43, C8ORF44-SGK3, C8ORF86, C9ORF40,
C9ORF47, Cacna1e, Cacna1h, Cacnb1, Cacng7, Cacul1, Calml4, Caln1, Calu, Camk2b, Camk2n1, Camkk2, Cant1, Canx, Capn12, Capn13, Capza2, Cask, Caskin2, Cav1, Cavin1, Cavin4, Cbfb, Cbx7, Ccdc59,
Ccdc61, Ccdc68, Ccdc85a, Ccdc85c, Ccdc93, Ccdc97, Cckbr, Ccm2l, Ccnd2, Ccnd3, Ccng1, CCNI2, Ccnj, Ccnl2, Ccnt2, Ccnyl1, Ccpg1, Ccser1, Cct8, Cd244a, Cd28, Cd34, Cd47, Cd59a, Cd63,
Cdc123, Cdc14a, Cdc42ep4, Cdc50a, Cdip1, CDK11A, Cdk18, Cdk19, Cdk5r1, Cdk8, Cds2, Cdx1, Cdx2, Cdyl, Cebpg, Celf1, Cemip2, Cep85l, Cept1, Cert1, Cfap119, Cfi, Cftr, Cgn, Chd1,
Chd2, Chd7, Chd9, Chmp3, Chp2, Chrm1, Chrna10, Chrnb2, Chst11, Cidea, Cilk1, Cimip2a, Cirsr, Cisd2, Cisd3, Ckap2l, Clcn4, Clcn6, Cldn10, Cldn14, Cldn19, Clk2, Cmtm4, Cngb1, Cnot6,
Cnot6l, Cnot8, Cntf, Cntn2, Cntn5, Coa7, Cog6, Col11a2, Col18a1, Col19a1, Col22a1, Col4a4, Col5a1, Col5a3, Commd3, Cops8, Coq5, Coq7, Coro6, Cox15, Cox7a2l, Coxfa4, Cpm, Cpne5, Cpox,
Cpsf6, Cpxm2, Cramp1, Crat, Creb1, Creb5, Crebbp, Crebzf, Crk, Crppa, Crtap, Crtc1, Cry2, Csmd1, Csnk1g1, Cspp1, CTAG1A, CTAG1B, Ctag2, Ctc1, Ctdsp2, Ctnna1, Ctnnbip1, Ctns, Ctr9,
Ctxn2, Cux1, Cx3cr1, Cxadr, Cxcl12, Cxcl13, Cxcl9, Cxcr4, CXORF40A, Cyb561d1, Cyb5r3, CYHR1, Cyld, Cyp11a1, Cyp1b1, Cyth1, Cyth3, D630045J12Rik, Dact1, Dact2, Daglb, Dapp1, Dbf4, Dbnl, Dcaf17,
Dcaf8, Dcbld2, Dclk1, Dcp1a, Dctd, Dctn5, Dcun1d4, Ddah1, Ddx23, Ddx3x, Ddx4, Ddx6, Dedd2, Desi2, Dgke, Dhcr24, Cit, Dicer1, Dido1, Dimt1, Dixdc1, Dkc1, Dlat, Dlg4, Dlg5,
Dlgap2, Dlst, Dmac1, Dmap1, Dmrtb1, Dnajb12, Dnajc14, Dnajc27, Dnajc28, Dnajc3, Dnajc30, Dnajc6, Dnmt3a, Dock1, Dock5, Dolpp1, Dph3, Dpy19l2, Dpy19l3, Dpysl5, Drd2, Dsc2, Dscam, Dsel, Dtwd1,
Dtwd2, Dusp26, Dusp4, Dusp7, Dvl1, Dync2h1, Dyrk2, E2f1, Eaf1, Eda, Edc3, Edem3, Eef2k, Efhd2, Efnb3, Ei24, Eif2ak3, Elfn2, Ell, Elmo2, Elovl2, Emb, Eml4, En2, Enah,
Endod1, Enoph1, Enox2, Entpd1, Entpd7, Entrep3, Epb41l5, Epha3, Epn2, Eps15, Erbb4, Erbin, Erc1, Erg, Ero1b, Espnl, Etf1, Etnk1, Ets1, Evi2a, Exoc5, Eya2, Eya4, Fads1, Fads2,
Faf2, Faim2, Fam107a, Fam107b, Fam135a, Fam167a, Fam20b, Fam219a, Fam219b, Fam221b, Fam229b, Fam241a, Fam3c, Fam53b, Far1, Fastkd3, Fbn1, Fbrsl1, Fbxo34, Fbxo45, Ferry3, Fetub, Fgd6, Fgf7, Fhl1,
Fign, Fiz1, Fkbp14, Flcn, Flg2, Flvcr2, Flywch1, Fmn1, Fmnl1, Fmod, Fnbp1, Fnip2, Fos, Fosb, Fosl2, Foxa3, Foxi1, Foxk1, Foxk2, Foxo3, Foxp4, Fpgt, Frmd4a, Frmd4b, Fstl3,
Fstl4, Fubp3, Fut4, Rufy3, Fzd4, Fzd5, G3bp1, Gab1, Gab2, GAB4, Gabarapl2, Gabpa, Gabra4, Gabrb1, Gabrb2, Gabrd, Gadd45b, Galnt10, Galnt17, Galnt2, Gapt, Garnl3, Gata3, Gch1, Gcnt1,
Gcnt2, Gdap2, Gdf10, Gdnf, Gem, Gfap, Gfpt1, Gfra1, Ggct, Gja1, Gjb4, Glg1, Glipr2, Glud1, Gmeb2, Gmnc, Gnb1l, Gnb4, Gng12, Gnl1, Golga7b, Gopc, Gorasp1, Gosr1, Gosr2,
Got2, Gpam, Gpc6, Gper1, Gpm6a, Gpr12, Gpr158, Gpr180, Gpr26, Gpr3, Gpr55, Gpr62, Gpr63, Gpr83, Gpsm1, Gpx1, Gramd2a, Gramd2b, Gramd4, Grb7, Greb1, Grhl2, Grin2a, Grip1, Grsf1,
Gsdme, Gsk3b, Gucd1, Gucy2c, Gypc, H1f0, Habp4, Hao1, Haus3, Hcar2, HCAR3, Hcn3, Hdac4, Hdac9, Hddc3, Hdlbp, Hdx, Heca, Hecw2, Heg1, Helz, Hemk1, Hexim1, Hhat, Hint3,
Hip1, Hipk1, Hipk2, Hk1, HLA-DOA, Hmcn1, Hmgb1, Hmgb3, Hnrnpa3, Hnrnpd, Hnrnph3, Hnrnpul2, Cpd, Hook1, Hoxc10, Hoxc11, Hpcal4, Hpn, Hpse, Hs3st5, Hspa12b, Hspa13, Hspa5, Htr6, Htra2,
Htt, Ier3, Iffo2, Ifnar2, Ifngr1, Ift56, Igf1, Igf1r, Igf2bp3, Igfbp2, Igsf9, Igsf9b, Ikzf2, Ikzf3, Il12b, Il13ra1, Il17ra, Il1a, Il1rn, Il2ra, Il34, Il4ra, Il6ra, Inhba, Ino80,
Ino80d, Inpp5f, Inppl1, Insig2, Insyn2a, Ip6k1, Ipmk, Ipo8, Ipo9, Iqce, Iqgap3, Iqschfp, Iqub, Irak2, Ism2, Isy1, ISY1-RAB43, Itgb3, Itk, Itpr2, Itpr3, Itprip, Jade1, Jam3, Jazf1,
Jcad, Kat6b, Kat7, Kazn, Kbtbd11, Kbtbd12, Kcmf1, Kcna1, Kcna4, Kcne3, Kcnh4, Kcnj12, KCNJ18, Kcnj9, Kcnk10, Kcnma1, Kcnn3, Kctd15, Kctd18, Kdelr1, Kdelr2, Kdg4, Kdm5a, Kdm7a, Kera,
Khnyn, KIAA0368, KIAA1147, KIAA1324, KIAA1522, KIAA1755, Kidins220, Kif1c, Kif3c, Kif5b, Kifc3, Kl, Klc2, Klhdc1, Klhl21, Klhl3, KLK2, Klkb1, Kmt5c, Kpna1, Kpna3, Kpna6, Kras, Krt16, Krt40,
Krtap17-1, Krtcap3, Ksr2, L1cam, LAMB4, Lamc3, Lamp2, Larp1, Lax1, Lbr, Lcmt1, Lcor, Ldhd, Ldlrad2, Ldlrad4, Lhfpl3, Lifr, LILRA1, Limch1, Limd1, Limd2, Lims1, Lin28a, Lin28b, Lin54,
Lin7c, Lin9, LINC01565, Lix1, Lmln, Lmx1a, Lonrf2, Loxl4, Lpar4, Lpp, Lrch1, Lrp11, Lrp4, Lrp8, Lrrc4, Lrrc58, Lrrc59, Lrrc61, Lrrc8a, Lrrc8e, Lrrfip2, Lsm14b, Lum, Lynx1, Lypla2,
Lyrm9, Lysmd2, Lysmd3, Lyz1, Fez1, Lzts1, Maco1, Mad2l1bp, Maea, Mal2, Maml1, Maml3, Man1b1, Map10, Map1b, Map3k8, Map4, Map4k4, Map7d2, Mapk10, Mapk8ip2, Mapkbp1, Mapre1, Mapt, MARC2, Marchf1,
Marchf5, Marcks, Matn2, Maz, Mbd2, Mbd6, Mcph1, Mcts1, Mdga1, Mdga2, Mdm4, Mecp2, Med14, Med22, Med29, Med7, Mef2a, Mef2c, Megf8, Mesd, Metap1d, Mettl14, Mettl8, Mfhas1, Mfn2,
Mgat3, Mgll, Mgrn1, Mical3, Mier1, Mims1, Mkln1, Mlh3, Mllt3, Mlxip, Mmaa, Mme, Mmp14, Mmp24, Mn1, Mon2, Morc4, Mpo, Mpp3, Mpz, Mr1, Mrc1, Mre11a, Mrpl42, Mrpl45,
Mrps23, Ms4a10, Msantd4, Msh6, Msl3, Msrb3, Msx2, Mta2, Mtdh, Mtf1, Mtg2, Mtmr9, Mtss2, Mtx3, Mvb12b, Mxd1, Mxd4, Mybl1, Mycl, Myct1, Myh10, Myo5b, Myo6, Myoc, Myom1,
Myrip, Myt1l, Mzt1, N4bp1, N4bp3, Naa40, Naa50, Nacc2, Nap1l1, Napb, Nat8l, Natd1, Nbr1, Ncoa1, Ncoa5, Ndc1, Ndor1, Ndrg4, Nebl, Necap1, Nedd9, Neto1, Nf2, Nfatc3, Nfatc4,
Nfe2l1, Nfib, Ngfr, Niban1, Ninl, Nipa2, Nipsnap1, Nkpd1, Nkx2-4, Nkx3-1, Nlgn2, Nln, Nme6, Nmt1, Nmur1, Nolc1, Nono, Nos1ap, Nostrin, Npas2, Npm2, Cnp, Nptx1, Nqo2, Nr1d2,
Nr2c2, Nr2e1, Nr2e3, Nr3c1, Sf1, Nras, Nrbf2, Nrbp1, Nrsn1, Nrxn1, Nsd1, Nsd2, Nsfl1c, Nsl1, Nsun6, Ntng2, Nuak1, Nubp1, Nudt11, Nudt16, Nup98, Nwd2, Nxpe3, Nynrin, Oas2,
Ocrl, Ogt, Olfm1, Olfml3, Onecut2, Opcml, Ophn1, Oprl1, Osbpl10, Osbpl5, Osbpl6, Osbpl8, Otp, P2rx6, P2rx7, P2RY11, Pabir2, Pabpc1l2a, Pabpc1l2b, Pabpn1, Pacsin1, Pafah1b1, Pafah1b2, Paip2b, Pak1ip1,
Pakap, Pank1, Paqr3, Paqr8, Pard3, Pard6g, Parm1, Parp11, Patl1, Pax5, Pbrm1, Pbxip1, Pcdh17, Pcdh7, Pcdhb13, Pcdhga1, Pcdhga10, Pcdhga11, Pcdhga12, Pcdhga2, Pcdhga3, Pcdhga4, Pcdhga5, Pcdhga6, Pcdhga7,
Pcdhga8, Pcdhga9, Pcdhgb1, Pcdhgb2, PCDHGB3, Pcdhgb4, Pcdhgb5, Pcdhgb6, Pcdhgb7, Pcdhgc3, Pcdhgc4, Pcdhgc5, Pcgf3, Pcgf5, Pclo, Pcmt1, Pdcd1lg2, Pde4a, Pde4d, Pdgfd, Pdgfra, Pdk4, Pdp1, Pds5b, Pdxk,
Pdzd2, Peak1, Pebp4, Peg10, Peg3, Per2, Pes1, Pfkfb2, Pgap2, Pgap3, Pgap6, Pgm2l1, Pgr, Phactr2, Pheta1, Pheta2, Phex, Phf14, Phf2, Phf21b, Phf6, Phlpp2, Pi4k2b, Piezo2, Pigm,
Pign, Pik3r1, Pik3r2, Pik3r5, Pknox1, Pkp3, Pla2g15, Pla2g2f, Plagl2, Plcd3, Plcxd3, Plekha7, Plekha8, Plekhb2, Plekhg2, Plekhg5, Plekhh1, Plk2, Plxdc1, Plxna1, Plxna2, Plxna4, Plxnc1, Pnkd, Pnma1,
Pnma2, Pnpla5, Podnl1, Pola1, Poldip3, Poli, Polr1f, Polr3c, Pom121, POM121C, Pomgnt2, Pomp, Pomt2, Pou2f1, Pou2f2, Pou6f1, PPAN-P2RY11, Ppara, Ppargc1b, Ppat, Ppil2, Ppil6, Ppip5k1, Ppip5k2, Ppm1a,
Ppm1b, Ppm1n, Ppp1r17, Ppp1r2, Ppp1r37, Ppp1r3f, Ppp1r9a, Ppp2r1a, Pprc1, Pptc7, Prdm10, Prdm15, Prdm2, Mbp, Prkar2a, Prkca, Prkce, Prnp, Prom2, Prpf4, Prps1, Prps2, Prr14l, Prrx1, Prune2,
Prx, Prxl2b, Psapl1, Psd3, Psd4, Psma1, Psme3, Ptafr, Ptgs1, Ptgs2, Ptpdc1, Ptpn11, Ptpn14, Ptpn18, Ptpn20, Ptpn3, Ptprb, Ptprt, Pttg1ip, Pum1, Pura, Purb, Purg, Pwwp2a, Qki,
Qrsl1, Qsox1, Rab11a, Rab11fip5, Rab14, Rab22a, Rab35, Rab36, Rab43, Rab6b, Rab9b, Rad51ap1, Rad51b, Ralbp1, Rap1b, Rap2c, Rapgef1, Rasa3, Rasl12, Rassf2, Rassf3, Rassf8, Rbfox2, Rbm14, Rbm20,
Rbm3, Rbm33, Rbm41, Rbms2, Rbpms, Rbsn, Rbx1, Rc3h1, Rcan1, Rcsd1, Rdh10, Rdh12, Reep1, Retreg1, Retreg3, Rfk, Rflnb, Rgn, Rgs18, Rgs6, Ric3, Ric8a, Ric8b, Rimkla, Rims2,
Rims3, Rims4, Riox2, Ripk2, Rit1, Rnd3, RNF103-CHMP3, Rnf111, Rnf144a, Rnf150, Rnf182, Rnf24, Rnf38, Rnf4, Rngtt, Rnmt, Robo1, Robo2, Rora, Rorc, Rpl14, Rpp14, Rprd2, Rrbp1, Rspo4,
Rsu1, Rtkn2, Rtl9, Rundc1, Rundc3a, Rxra, Rybp, S1pr3, Sall2, Samd12, Sap30l, Sapcd2, Sar1a, Saraf, Sat1, Satb2, Sc5d, Scai, Scamp1, Schip1, Scml4, Scn3a, Scrn1, Scrn3, Sdad1,
Sdc1, Sdc3, Sdk2, Sec14l5, Sec16a, Sec22c, Sec24a, Sec24c, Sel1l, Selenoi, Sema3g, Sema4c, Sema4d, Sema5a, Senp1, Senp5, Sepsecs, Septin11, Septin3, Serbp1, Serf2, Serpina10, Serpina5, Sertad2, Sertad4,
Sestd1, Setd7, Sfmbt1, Sfmbt2, Sfrp1, Sfrp4, Sfxn5, Sgk3, Sh2d1a, Sh2d7, Sh3bgrl, Sh3bgrl2, Sh3bp4, Sh3gl1, Sh3pxd2a, Sh3rf1, Sh3tc2, Shc3, She, Shisa5, Shisa6, Shisal1, Shoc2, Shprh, Shtn1,
Siah2, Siah3, Sirt5, Sla2, Slamf8, Slc15a4, Slc16a14, Slc17a7, Slc18a2, Slc1a1, Slc1a2, Slc25a37, Slc26a7, Slc2a13, Slc30a7, Slc31a1, Slc35b4, Slc35f2, Slc38a1, Slc38a12, Slc41a2, Slc45a1, Slc4a7, Slc50a1, Slc60a1,
Slc6a2, Slc6a6, Slc6a7, Slc71a2, Slc7a11, Slc7a14, Slc7a1, Slc7a2, Slc9a2, Slc9a9, Slco2a1, Smad3, Smad4, Smad5, Smad7, Smarcc1, Smarcd1, Smc1a, Smim12, Smim15, Smurf2, Snph, Snrk, Snx1, Snx18, Snx27,
Acat2, Socs4, Sorcs1, Sos1, Sox12, Sp1, Sp3, Sp6, Spag9, Spast, Spata2, Spata6l, Spcs3, Specc1l, Sphk2, Spin1, Spn, Spns2, Spon1, Sprr2g, Spry4, Sptbn4, Srarp, Srgap3, Srp14,
Srsf2, Srsf6, Ssh2, Sspn, Ssr1, Sstr2, St6gal1, St6gal2, St6galnac2, St7l, St8sia1, St8sia3, STAG3L4, Stard7, Stat5b, Stau1, Stbd1, Stc2, Stim1, Stimate, Stk32b, Stk35, Stk38l, Stk39, Stk4,
Stk40, Strbp, Strip2, Stx3, Stx5a, Stxbp5l, Sucla2, Suco, Sulf1, Sumo3, Sun1, Susd6, Sv2a, Swap70, Syk, Syn2, Syngr1, Synj2bp, Synm, Synpo2, Sys1, Syt10, Syt15, Syt2, Sytl5,
Szt2, Tab3, Taf1, Tafa5, Tal1, Taok1, Taok3, Tapbp, Tbc1d12, Tbc1d4, Tbc1d8b, Tbl1x, Tbl1xr1, Tbx15, Tcaf1, TCEAL4, Me1, Tcf20, Tcf21, Tcf24, Tchh, TCP10L2, Tcta, Tent4b, Tet2,
Tex2, Tex22, Tfam, Tfap4, Tfcp2l1, Tfdp1, Tfdp2, Tfeb, Tgfa, Tgfb2, Tgfb3, Tgfbr1, Tgfbr2, Tgif2, Thbs2, Them4, Thg1l, Thsd4, Thumpd1, Tia1, Timm22, Timm8a1, Timp2, Timp3, Tiparp,
Tlcd5, Tll1, Tll2, Tln2, Tmed1, Tmed3, Tmem108, Tmem135, Tmem140, Tmem167, Tmem167b, Tmem179, Tmem182, Tmem184a, Tmem185b, Tmem201, Tmem215, Tmem229a, Tmem232, Tmem237, Tmem245, Tmem42, Tmem63c, Tmem64, Tmem65,
Tmem86a, Tmt1a, Tmtc1, Tnfaip8l2, Tnfrsf12a, Tnip2, Tnks, Tnrc6b, Tollip, Tom1l2, Tor1aip1, Tor1aip2, Tph2, Tpm3, Tprg1l, Traf6, Traip, Trak1, Tram2, Trem1, Trib1, Trim2, Trim55, Trim9, Trit1,
Trp73, Tslp, Tsnax, Tspan3, Tspan6, Tstd2, Ttc1, Ttc19, Ttc39b, Ttc9, Ttpal, Txlnb, Txndc16, Txndc17, Tyrp1, Ube2k, Ube2r2, Ube2t, Ube3b, Ubfd1, Ubr5, Uchl5, Ucp3, Ufd1, Ulk2,
Umps, Unc119, Upk3b, Urgcp, Usf3, Usp16, Usp18, Usp36, Usp45, Usp51, Usp8, Utrn, Vamp2, Vangl1, Vash1, Vat1l, Vax1, Vgll3, Vipas39, Vmac, Vps53, Vsig4, Vsig8, Vstm4, Vta1,
Vwa1, Vwa5a, Wasf2, Wbp1l, Wdfy1, Wdfy3, Wdr17, Wdr20, Wdr4, Wdr44, Wdr7, Wipf3, Wipi1, Wiz, Wnk3, Wnt10a, Wnt5a, Wnt7b, Wrnip1, Wwtr1, Xpa, Xpnpep3, Xrcc6, Xrn1, Xxylt1,
Yap1, Yipf5, Ylpm1, Yod1, Ywhae, Zbtb1, Zbtb26, Zbtb39, Zbtb40, Zbtb42, Zbtb44, Zbtb46, Zbtb47, Zbtb7c, Zc3h12c, Zcchc3, Zdhhc17, Zeb2, Zfhx4, Zfp12, Zfp3, Zfp346, Zfp36l2, Zfp473, Zfp507,
Zfp516, Zfp523, Zfp524, Zfp629, Zfp664, Zfp710, Zfp711, Zfp740, Zfp746, Zfp768, Zfp865, Zfyve9, Zhx2, Zhx3, Zkscan1, Zkscan4, Zmat1, ZNF213, ZNF292, ZNF3, ZNF597, ZNF645, ZNF780B, ZNF862, Zranb1,
Zscan29, Zzz3

Set: mmu-miR-1306-5p
